# negative regulation of apoptotic process

Organism: Arabidopsis thaliana
Source: Gene Ontology annotations
Aspect: biological process
Evidence codes: IBA biological aspect of ancestor; IMP mutant phenotype

Any process that stops, prevents, or reduces the frequency, rate or extent of cell death by apoptotic process.

Genes annotated directly (2):
- AT3G06610 (DNA-binding enhancer protein-like protein): involved in, IBA
- PUB13 (plant U-box 13): involved in, IMP PMID:22383540

Identifier: GO:0043066
Synonyms: anti-apoptosis; down regulation of apoptosis; down-regulation of apoptosis; downregulation of apoptosis
Parent terms: is a regulation of apoptotic process; is a negative regulation of programmed cell death
Regulates: negatively regulates apoptotic process
